microRNA set: HMMR
Species: Homo sapiens
Database: miEAA, miRTarBase mature

microRNAs (5):
- hsa-miR-93-3p
- hsa-miR-106b-5p
- hsa-miR-215-5p
- hsa-miR-98-5p
- hsa-miR-192-5p
